Organism: Homo sapiens
Source: miEAA, NPInter mature

microRNAs (11):
- hsa-miR-335-3p
- hsa-miR-16-1-3p
- hsa-miR-29a-5p
- hsa-miR-224-5p
- hsa-miR-6835-3p
- hsa-miR-455-3p
- hsa-miR-381-3p
- hsa-miR-382-5p
- hsa-miR-29b-2-5p
- hsa-miR-655-3p
- hsa-miR-300

microRNA set: NONHSAG025339
